Organism: Homo sapiens
Source: Enrichr library Jensen COMPARTMENTS
Set type: proteins located in a subcellular compartment
Resource: http://compartments.jensenlab.org/

Genes (347):
ABCA7, ABCB1, ABCB11, ABCB4, ABCC2, ABCC6, ABCG5, ABCG8, ACVR1, ACY3, ADAM17, ADCY10, ADGRF5, ADGRG2, ADRB2, AHCYL1, AJAP1, AKAP7, AKR1A1, AMN, AMOTL1, AMOTL2, ANK2, ANO1, ANXA1,
ANXA13, AP2A1, APP, AQP1, AQP2, AQP5, AQP6, AQP8, ARHGEF18, ATP1A1, ATP1B1, ATP1B2, ATP2B1, ATP2B2, ATP6V0A4, ATP6V0D1, ATP6V0D2, ATP6V1A, ATP6V1B1, ATP6V1C1, ATP6V1E1, ATP8B1, BMPR2, BST2, BYSL,
C1QTNF5, C3W5P5, C5AR1, C5AR2, CA2, CA4, CACNB3, CAV1, CBLIF, CD300LG, CD34, CD36, CD9, CDC42, CDC50A, CDH2, CDHR2, CDHR5, CEACAM1, CFAP126, CFTR, CHL1, CIB1, CLCA4, CLCN5,
CLDN1, CLDN4, CLIC4, CNTFR, CPO, CRB1, CRB3, CRIPTO, CSPG4, CTNNB1, CTSV, CUBN, CYBA, CYP4A11, CYP4F12, CYP4F2, DAB1, DCHS1, DDR2, DLL1, DPEP1, DPP4, DRAM2, DSG1, DSG2,
DSTYK, DUOX1, DUOX2, DVL2, DYNC2H1, DYNC2LI1, EDA, EDAR, EGFR, EMP2, ENPEP, EPB41L4B, EPCAM, EPS15, ERBB2, ERBB3, EXOC1, EZR, F2RL2, FABP1, FAP, FAT4, FN1, FOLR1, FZD3,
FZD6, GJA1, GJB6, GM2A, GNAS, GNAT1, GNAT3, GPIHBP1, GPR143, GPSM2, HAMP, HFE, HOMER1, HOMER2, HPN, HSP90AA1, HSP90AB1, HYAL2, IFIT5, IGFBP2, IGSF5, IL6R, ITGA8, ITPK1, ITPR3,
JAG1, KCNA1, KCNA5, KCNC2, KCNE1, KCNE4, KCNK1, KCNK2, KCNMA1, KISS1, KL, KNCN, LCT, LDLR, LGMN, LHFPL5, LRP2, LZTS1, MAL, MARVELD2, MFRP, MGAM, MGST1, MIP, MLC1,
MPDZ, MREG, MSN, MTCL1, MTDH, MUC1, MUC13, MUC17, MUC20, MUC3A, MYL12B, MYO1A, MYO5B, MYO6, MYO7A, MYO7B, NAALADL1, NEDD1, NF2, NHERF1, NHERF2, NHERF4, NHS, NLRP5, NOD1,
NOTCH1, NOX4, NPC1L1, NRG1, NUMA1, NUMB, OCLN, OOEP, OSMR, OTOA, OTOG, OXTR, P2RX2, P2RY1, P2RY4, P2RY6, PARD6A, PARD6B, PATJ, PCM1, PDE4D, PDGFRB, PDZK1, PFKM, PIP,
PKHD1, PLAT, PLB1, PLD1, PLET1, PODXL, PRKAA1, PRKCI, PRKCZ, PRKG2, PROM1, PROM2, PSEN2, PTEN, PTH1R, PTK2, PTPRO, RAB17, RAB27A, RAB27B, RAPGEF2, RAPGEF6, RDX, REEP6, RHCG,
S100G, SCNN1A, SCNN1B, SCNN1G, SHANK2, SHROOM2, SHROOM3, SHROOM4, SI, SIPA1L3, SLC10A2, SLC11A2, SLC12A1, SLC12A2, SLC12A3, SLC14A2, SLC17A3, SLC17A4, SLC19A1, SLC1A1, SLC22A11, SLC22A12, SLC22A13, SLC22A4, SLC22A5,
SLC23A1, SLC23A2, SLC25A27, SLC26A3, SLC26A4, SLC26A6, SLC26A9, SLC29A1, SLC29A4, SLC2A1, SLC2A2, SLC2A5, SLC2A9, SLC30A5, SLC34A1, SLC34A2, SLC34A3, SLC39A4, SLC3A2, SLC46A1, SLC4A2, SLC4A5, SLC4A7, SLC4A9, SLC52A3,
SLC5A1, SLC5A12, SLC5A8, SLC60A2, SLC67A1, SLC6A20, SLC7A5, SLC7A9, SLC9A1, SLC9A3, SLC9A4, SORBS2, SPTBN2, SRR, STC1, STK26, STK39, STX3, STXBP2, STXBP3, SVBP, TCHP, TCIRG1, TEK, TF,
THY1, TJP1, TLR9, TMEM114, TMEM235, TNIK, TRPM6, TRPV4, TRPV5, TUBG1, UMOD, UPK1A, UPK1B, UPK2, UPK3A, USH1C, USH2A, VAMP3, VAMP7, VANGL2, VASH1, VCAM1

Set: Apical part of cell
